# Rab protein signal transduction

Organism: Dictyostelium discoideum
Source: Gene Ontology annotations
Aspect: biological process
Evidence codes: IEA electronic annotation; IMP mutant phenotype

An intracellular signaling cassette in which a small monomeric GTPase of the Rab subfamily relays a signal.

Genes annotated directly (4):
- rab11A (Rab GTPase): involved in, IMP PMID:24335649
- rab1A (Rab GTPase): involved in, IMP PMID:21551065
- rab21 (Rab GTPase): involved in, IEA
- rab4 (Rab GTPase): involved in, IEA

Identifier: GO:0032482
Parent terms: is a small GTPase-mediated signal transduction
